Disease: prediabetes syndrome
Species: Mus musculus
Database: Alliance of Genome Resources disease annotations
Description: A glucose metabolism disease that is characterized by blood glucose levels are high, but not high enough to be classified as type 2 diabetes.
Identifier: DOID:11716
Synonyms: prediabetes; prediabetic state; prediabetic states
Parent terms: is a glucose metabolism disease; is a diabetes mellitus
Evidence codes: IEA electronic annotation

Associated genes (16):
- Agt (angiotensinogen): marker via orthology, IEA based on Agt (Rno)
- Calca (calcitonin/calcitonin-related polypeptide, alpha): marker via orthology, IEA based on Calca (Rno)
- Ccr2 (C-C motif chemokine receptor 2): implicated via orthology, IEA based on CCR2 (Hsa)
- Gcg (glucagon): implicated via orthology, IEA based on GCG (Hsa)
- H2-Ea (histocompatibility 2, class II antigen E alpha): marker via orthology, IEA based on RT1-Da (Rno)
- Il6 (interleukin 6): implicated via orthology, IEA based on IL6 (Hsa)
- Kcnj11 (potassium inwardly rectifying channel, subfamily J, member 11): marker via orthology, IEA based on Kcnj11 (Rno)
- Mfn2 (mitofusin 2): marker via orthology, IEA based on Mfn2 (Rno)
- Ppargc1a (peroxisome proliferative activated receptor, gamma, coactivator 1 alpha): marker via orthology, IEA based on Ppargc1a (Rno)
- Ptprn2 (protein tyrosine phosphatase receptor type N polypeptide 2): implicated via orthology, IEA based on PTPRN2 (Hsa)
- Relb (Relb proto-oncogene, NFKB subunit): marker via orthology, IEA based on Relb (Rno)
- Sirt3 (sirtuin 3): marker via orthology, IEA based on Sirt3 (Rno)
- Slc4a2 (solute carrier family 4 (anion exchanger), member 2): marker via orthology, IEA based on Slc4a2 (Rno)
- Slc4a8 (solute carrier family 4 (anion exchanger), member 8): marker via orthology, IEA based on Slc4a8 (Rno)
- Ucp1 (uncoupling protein 1 (mitochondrial, proton carrier)): marker via orthology, IEA based on Ucp1 (Rno)
- Ucp3 (uncoupling protein 3 (mitochondrial, proton carrier)): marker via orthology, IEA based on Ucp3 (Rno) | implicated via orthology, IEA based on UCP3 (Hsa)
